Phenotype: chemical compound accumulation: absent (5-diphospho-1D-myo-inositol pentakisphosphate)
Species: Saccharomyces cerevisiae S288C
Database: Saccharomyces Genome Database phenotype annotations
Parent terms: is a chemical compound accumulation: absent

Genes whose perturbation gives this phenotype (1):
- KCS1 (inositol polyphosphate kinase KCS1): null, classical genetics, 5-InsP7 is undetectable in the null mutant PMID:41212925
